animal organ formation
Mus musculus, Gene Ontology annotations

The process pertaining to the initial formation of an animal organ from unspecified parts. The process begins with the specific processes that contribute to the appearance of the discrete structure, such as inductive events, and ends when the structural rudiment of the organ is recognizable, such as a condensation of mesenchymal cells into the organ rudiment. Organs are a natural part or structure in an animal or a plant, capable of performing some special action (termed its function), which is essential to the life or well-being of the whole. The heart and lungs are organs of animals, and the petal and leaf are organs of plants. In animals the organs are generally made up of several tissues, one of which usually predominates, and determines the principal function of the organ.

Identifier: GO:0048645
Parent terms: is a anatomical structure formation involved in morphogenesis; part of animal organ morphogenesis
Child terms with annotated genes: specification of animal organ identity (18); formation of animal organ boundary (1); primary lung bud formation (2); trachea formation (7); prostatic bud formation (4); heart formation (18)
Aspect: biological process
Evidence codes: IMP mutant phenotype

Genes annotated directly (7):
- Hoxa3 (homeobox A3): acts upstream of or within, IMP (results in formation of thymus primordium) PMID:7635047
- Nkx3-2 (NK3 homeobox 2): acts upstream of or within, IMP (results in formation of spleen primordium) PMID:10449756
- Fgf10 (fibroblast growth factor 10): acts upstream of or within, IMP (results in formation of future neurohypophysis) PMID:11062007
- Shh (sonic hedgehog signaling molecule): acts upstream of or within, IMP (results in formation of seminal vesicle) PMID:15013801
- Tlx1 (T cell leukemia, homeobox 1): acts upstream of or within, IMP (results in formation of spleen primordium) PMID:11356032
- Ar (androgen receptor): acts upstream of or within, IMP (results in formation of seminal vesicle) PMID:17317769; IMP (results in formation of epididymis) PMID:17317769
- Gata6 (GATA binding protein 6): acts upstream of or within, IMP (results in formation of pancreas) PMID:16887115

Further genes annotated to more specific terms (35):
Axin2, Bmp4, Bmpr1a, Ctnnb1, Emp2, Ext1, Folr1, Foxh1, Gli2, Gli3, Hhex, Ift88, Isl1, Lemd2, Lrp2, Map2k1, Map2k2, Mapk1, Mapk3, Mef2c, Mesp1, Nog, Ntf5, Pax2, Pax3,
Pax8, Rbm20, Rbpj, Rdh10, Smarcd3, Tbr1, Tgfbr2, Trp63, Wnt11, Wnt5a
